# positive regulation of programmed cell death (GO:0043068)

Organism: Caenorhabditis elegans
Source: WormEnrichr library GO Biological Process AutoRIF Predicted zscore
Set type: genes predicted for the term from their co-expression with genes already linked to it

Genes (200):
abi-1, ain-2, aipr-1, alg-2, ani-1, apr-1, arrd-4, asd-1, atf-7, atg-18, atg-9, B0228.6, bath-40, bath-9, baz-2, bet-2, bris-1, C01F1.6, C02B8.6, C05D9.7, C08F1.10, C32D5.10, C33A11.2, C35E7.5, C50F2.2,
cam-1, capg-1, cav-1, cbd-1, cbp-1, cbpl-1, cdc-14, cdc-25.2, cdc-42, ced-9, ceh-58, chdp-1, cht-1, cls-3, cnk-1, cnt-2, coh-1, cpg-1, cpg-2, csk-1, cyd-1, cye-1, cyk-4, daf-1, dip-2,
dog-1, dpy-27, EEED8.15, efn-4, egg-1, egl-27, eya-1, F12F6.1, F13B12.6, F20C5.6, F31A3.5, F33E11.3, F33E2.5, F38B7.3, F41H10.3, F53C11.5, F53G2.1, F56C9.10, fbxa-153, fbxc-40, fbxc-51, fzr-1, gei-17, gei-4, gex-2,
grld-1, gsp-2, hda-1, hil-3, his-24, hmg-1.2, hmg-11, hmp-1, hmp-2, hrpa-1, hrpr-1, htz-1, icp-1, igcm-3, igcm-4, ing-3, inso-1, inx-3, jmjd-2, K10C3.4, kin-4, lat-1, lbp-1, let-526, let-711,
lgl-1, lin-23, lin-28, lin-36, lin-45, lip-1, lmbr-1, lsy-12, lsy-22, M01B12.4, M01B2.10, M04F3.5, M106.2, mab-20, maco-1, magi-1, mbk-2, mel-11, mep-1, mex-1, mig-13, mig-38, mtm-3, mtm-6, nhl-2,
nhr-20, nhr-274, nono-1, npp-7, ntl-9, panl-3, par-3, pbrm-1, pig-1, pis-1, pkn-1, pod-1, pqn-20, pqn-53, pqn-59, puf-3, pup-2, pxd-1, pygo-1, R04E5.8, R04E5.9, ret-1, rskn-1, sam-10, scc-3,
sel-5, set-16, skn-1, skr-19, skr-21, spk-1, sqv-5, src-1, sto-1, sup-17, sup-26, sur-2, swsn-1, swsn-7, sys-1, T09B4.5, T19B4.5, T24B8.3, T24D1.3, T26C12.3, T28B11.1, T28B8.1, tam-1, tbc-20, tlk-1,
top-2, tres-1, tsct-2, unc-108, unc-34, unc-40, unc-71, unc-84, vab-1, vab-15, W04A8.6, W05H9.4, wdr-5.3, wnk-1, xpo-1, Y17G9B.8, Y42H9AR.4, Y43F8C.3, Y48G1C.12, Y50D7A.8, Y73B3A.1, Y77E11A.7, Y82E9BR.17, zfp-1, ztf-6
